# Lewy body dementia

Organism: Xenopus laevis
Source: Alliance of Genome Resources disease annotations
Evidence codes: IEA electronic annotation

A dementia that is characterized by the development of abnormal proteinaceous (alpha-synuclein) cytoplasmic inclusions, called Lewy bodies, throughout the brain that results in progressive decline in mental abilities that has material basis in accumulation of alpha-synuclein, SCNA, (protein). The causal mutation might be in SCNA or SCNB or some other gene(s) but the end result is always accumulation of SCNA in Lewy bodies.

Associated genes (35):
- anxa5.L (annexin A5 L homeolog): marker via orthology, IEA based on ANXA5 (Hsa)
- anxa5.S (annexin A5 S homeolog): marker via orthology, IEA based on ANXA5 (Hsa)
- apoe.L (apolipoprotein E L homeolog): marker via orthology, IEA based on APOE (Hsa)
- apoe.S (apolipoprotein E S homeolog): marker via orthology, IEA based on APOE (Hsa)
- chrna4.L (cholinergic receptor, nicotinic alpha 4 L homeolog): marker via orthology, IEA based on CHRNA4 (Hsa)
- chrna4.S (cholinergic receptor, nicotinic alpha 4 S homeolog): marker via orthology, IEA based on CHRNA4 (Hsa)
- chrna7.L (cholinergic receptor, nicotinic alpha 7 L homeolog): marker via orthology, IEA based on CHRNA7 (Hsa)
- chrna7.S (cholinergic receptor, nicotinic alpha 7 S homeolog): marker via orthology, IEA based on CHRNA7 (Hsa)
- elk1.L (ELK1, member of ETS oncogene family L homeolog): marker via orthology, IEA based on ELK1 (Hsa)
- elk1.S (ELK1, member of ETS oncogene family S homeolog): marker via orthology, IEA based on ELK1 (Hsa)
- gpr37.L (G protein-coupled receptor 37 (endothelin receptor type B-like) L homeolog): marker via orthology, IEA based on GPR37 (Hsa)
- gpr37.S (G protein-coupled receptor 37 (endothelin receptor type B-like) S homeolog): marker via orthology, IEA based on GPR37 (Hsa)
- igf1r.L (insulin like growth factor 1 receptor L homeolog): marker via orthology, IEA based on IGF1R (Hsa)
- igf1r.S (insulin like growth factor 1 receptor S homeolog): marker via orthology, IEA based on IGF1R (Hsa)
- igf2.L (insulin like growth factor 2 L homeolog): marker via orthology, IEA based on IGF2 (Hsa)
- igf2.S (insulin like growth factor 2 S homeolog): marker via orthology, IEA based on IGF2 (Hsa)
- map2.L (microtubule associated protein 2 L homeolog): marker via orthology, IEA based on MAP2 (Hsa)
- map2.S (microtubule associated protein 2 S homeolog): marker via orthology, IEA based on MAP2 (Hsa)
- nefl.L (neurofilament light chain L homeolog): marker via orthology, IEA based on NEFL (Hsa)
- nefl.S (neurofilament light chain S homeolog): marker via orthology, IEA based on NEFL (Hsa)
- ngfr.L (nerve growth factor receptor L homeolog): marker via orthology, IEA based on NGFR (Hsa)
- ngfr.S (nerve growth factor receptor S homeolog): marker via orthology, IEA based on NGFR (Hsa)
- nos2.L (nitric oxide synthase 2 L homeolog): implicated via orthology, IEA based on NOS2 (Hsa)
- nos2.S (nitric oxide synthase 2 S homeolog): implicated via orthology, IEA based on NOS2 (Hsa)
- pcna.L (proliferating cell nuclear antigen L homeolog): marker via orthology, IEA based on PCNA (Hsa)
- pcna.S (proliferating cell nuclear antigen S homeolog): marker via orthology, IEA based on PCNA (Hsa)
- septin4.L (septin 4 L homeolog): marker via orthology, IEA based on SEPTIN4 (Hsa)
- snca.L (synuclein alpha L homeolog): implicated via orthology, IEA based on SNCA (Hsa)
- snca.S (synuclein alpha S homeolog): implicated via orthology, IEA based on SNCA (Hsa)
- sncb.L (synuclein beta L homeolog): implicated via orthology, IEA based on SNCB (Hsa)
- sncb.S (synuclein beta S homeolog): implicated via orthology, IEA based on SNCB (Hsa)
- sncg.L (synuclein gamma L homeolog): marker via orthology, IEA based on SNCG (Hsa)
- sncg.S (synuclein gamma S homeolog): marker via orthology, IEA based on SNCG (Hsa)
- tardbp.L (TAR DNA binding protein L homeolog): marker via orthology, IEA based on TARDBP (Hsa)
- tardbp.S (TAR DNA binding protein S homeolog): marker via orthology, IEA based on TARDBP (Hsa)

Identifier: DOID:12217
Synonyms: cortical Lewy body disease; dementia with Lewy bodies; diffuse Lewy body disease; DLB; Lewy body disease; Lewy body type senile dementia
Parent terms: is a Parkinsonism; is a dementia
Child terms with annotated genes: Parkinson's disease 4 (2)
